# Lung v1-L2-CD4+ Memory/Effector T

Organism: Homo sapiens
Source: Enrichr library Azimuth 2023
Set type: marker genes of a cell type
Resource: https://azimuth.hubmapconsortium.org/

Genes (9):
CD3D, CD3E, CD96, GPR171, IL7R, ITK, MALAT1, PDCD4, PTPRC
